GO term: 2-oxo-4-hydroxy-4-carboxy-5-ureidoimidazoline decarboxylase activity
Species: Sus scrofa
Database: Gene Ontology annotations
Description: Catalysis of the reaction: 5-hydroxy-2-oxo-4-ureido-2,5-dihydro-1H imidazole-5-carboxylate + H+ = S-allantoin + CO2.
Identifier: GO:0051997
Synonyms: 4-(carbamoylamino)-5-hydroxy-2-oxo-2,5-dihydro-1H-imidazole-5-carboxylate decarboxylase activity; OHCU decarboxylase activity
Parent terms: is a carboxy-lyase activity
Aspect: molecular function
Evidence codes: IBA biological aspect of ancestor; IEA electronic annotation

Genes annotated directly (1):
- URAD (ureidoimidazoline (2-oxo-4-hydroxy-4-carboxy-5-) decarboxylase): enables, IEA; IBA
